Peutz Jeghers syndrome
Homo sapiens, Enrichr library Rare Diseases AutoRIF ARCHS4 Predictions

Set type: genes associated with a disease
Resource: https://amp.pharm.mssm.edu/geneshot/

Genes (200):
SP1, MED13L, DNM2, CNOT3, CAD, MDN1, PPP6R1, CHERP, PLCG1, TMEM63B, RAB35, TAOK2, EIF3B, HCFC1, RNF40, PTBP1, BAG6, SMARCD2, KHSRP, CMTR1, MAPKAPK2, UBE3C, PCNX3, LMNB2, OGFR,
HIRA, CLUH, DDX42, CARM1, PKD1P1, ARHGEF11, CLTC, GATAD2A, TASOR2, ZNF592, IPO7, INTS1, NCOR2, SEPTIN9, GTF3C1, GLYR1, CPSF7, STRN, TRAPPC10, KDM2A, ATXN1L, DYNC1H1, HTT, HDGF, BLTP2,
DOT1L, PRR12, PTPN11, GTF2I, OSBP, PLCB3, UBTF, INPPL1, NUP205, SLC4A2, SRCAP, NACC1, NOP9, RAD23B, ABL1, KDM5C, TM9SF3, SMARCD1, ATXN2L, TRIM28, RAI1, ANAPC2, CSNK1G2, APH1A, NSD2,
ERF, GNB2, XAB2, HNRNPU, RALGAPB, NUMA1, SUPT6H, TRAF7, CEP170B, CCAR2, POM121, DIDO1, PRPF8, MTOR, SRRM2, KMT2B, NPLOC4, CHD4, TRIP12, RP11-958N24.1, UBP1, POLR2A, CPSF1, PIEZO1, FBXL19,
SREBF2, EIF4G1, NSD1, NEURL4, USP19, PLXNB2, CDC42BPB, CAPRIN1, DHX38, NELFB, MAZ, ANKRD52, MYBBP1A, RCC2, PACSIN2, ARHGAP35, XPOT, STRN4, CAPN15, DDB1, U2AF2, PRPF19, FAM120A, HNRNPL, PIP5K1A,
SF1, KDM3B, SCRIB, PHRF1, FUBP3, ILF3, HNRNPUL2-BSCL2, ZDHHC5, HDLBP, MCM3AP, SEC16A, WNK1, ZNF664, HUWE1, HNRNPUL1, MLEC, RNF169, ZC3H7B, ETF1, REXO1, PRRC2B, CABIN1, SBF1, ARFGEF2, CANT1,
NUFIP2, PANK3, UPF1, EIF4B, PBX2, LMNB1, RAVER1, CNOT1, CIC, SCAF1, EP400, LARP1, SENP3, LRRC59, SNRNP200, SMG5, UBR4, MED25, AKT1, DDX17, FBRS, NUP153, INCENP, KIFC1, GAK,
FLII, TAF15, MAML1, EEF2, XPO1, PRKDC, SYMPK, TCF20, RPTOR, PRRC2A, GANAB, GCN1, SFPQ, MINK1, AP3D1, ATXN7L3, ACIN1, TRIM25, DHX37, USP32, ADAR, MOGS, DCAF15, TRRAP, MED13
